ZNF136
Homo sapiens, miEAA, NPInter mature

microRNAs (56):
hsa-miR-124-3p, hsa-miR-135a-5p, hsa-miR-135b-3p, hsa-miR-137-3p, hsa-miR-146a-3p, hsa-miR-146b-3p, hsa-miR-154-3p, hsa-miR-16-1-3p, hsa-miR-181a-3p, hsa-miR-181b-5p, hsa-miR-181c-3p, hsa-miR-181d-5p, hsa-miR-1912-3p, hsa-miR-218-2-3p, hsa-miR-23b-3p, hsa-miR-26a-1-3p, hsa-miR-26a-2-3p, hsa-miR-302c-3p, hsa-miR-3065-3p, hsa-miR-31-3p, hsa-miR-3119, hsa-miR-3143, hsa-miR-3145-3p, hsa-miR-3158-3p, hsa-miR-3159,
hsa-miR-3174, hsa-miR-3188, hsa-miR-409-5p, hsa-miR-4262, hsa-miR-4276, hsa-miR-4327, hsa-miR-449b-3p, hsa-miR-495-3p, hsa-miR-496, hsa-miR-506-3p, hsa-miR-517-5p, hsa-miR-518d-3p, hsa-miR-518e-3p, hsa-miR-518f-3p, hsa-miR-519a-3p, hsa-miR-519b-3p, hsa-miR-519c-3p, hsa-miR-520c-3p, hsa-miR-522-3p, hsa-miR-523-3p, hsa-miR-526a-5p, hsa-miR-556-3p, hsa-miR-576-3p, hsa-miR-587, hsa-miR-600,
hsa-miR-662, hsa-miR-7-1-3p, hsa-miR-7-2-3p, hsa-miR-758-3p, hsa-miR-888-3p, hsa-miR-942-5p
